# Zfp704

Organism: Mus musculus
Source: miEAA, miRTarBase mature

microRNAs (11):
mmu-miR-1198-5p, mmu-miR-124-3p, mmu-miR-15a-5p, mmu-miR-17-5p, mmu-miR-223-3p, mmu-miR-24-3p, mmu-miR-335-3p, mmu-miR-34b-5p, mmu-miR-362-5p, mmu-miR-7b-5p, mmu-miR-9-5p
